# positive regulation of leukocyte tethering or rolling

Organism: Gallus gallus
Source: Gene Ontology annotations
Aspect: biological process
Evidence codes: IEA electronic annotation

Any process that activates or increases the frequency, rate or extent of leukocyte tethering or rolling.

Genes annotated directly: involved in, IEA (4):
GCNT1, ST3GAL4, CHST2, FUT4

Identifier: GO:1903238
Synonyms: up regulation of leukocyte tethering or rolling; up-regulation of leukocyte tethering or rolling; upregulation of leukocyte tethering or rolling
Parent terms: is a regulation of leukocyte tethering or rolling; is a positive regulation of leukocyte adhesion to vascular endothelial cell
Regulates: positively regulates leukocyte tethering or rolling
